activin A complex
Macaca mulatta, Gene Ontology annotations

A nonsteroidal regulator, composed of two covalently linked inhibin beta-A subunits (sometimes known as activin beta-A or activin/inhibin beta-A).

Identifier: GO:0043509
Parent terms: is a activin complex
Aspect: cellular component
Evidence codes: IEA electronic annotation

Genes annotated directly (1):
- INHBA (inhibin subunit beta A): part of, IEA
